ces-2 (Transcription factor ces-2) (part 4 of 4)
Caenorhabditis elegans, TF2DNA, genes with a predicted binding site upstream

Predicted targets, continued:
hmgr-1 sri-46 nhr-119 F34H10.2 C13A2.2 csn-6 lgc-33 K11C4.1 fbxa-221 K09C4.1 ril-1 F22B5.5 rde-2 unc-53 ptp-5.3 F29D10.3 nuaf-6 C25F9.4 C24A11.1 srbc-11 mtd-1 EGAP5.1 oac-14 D2096.12 T24E12.2
dsh-2 zip-6 sax-1 F07C6.2 tbx-2 prmt-7 tin-9.1 Y57A10C.10 nstp-4 K03A1.4 fbxc-28 C14A4.7 oac-60 Y37A1A.4 pacs-1 C05D11.5 del-10 tbc-9 Y57A10A.29 clc-2 K09C4.6 nstp-9 F55B11.7 mau-2 F14H8.8
Y49G5B.1 Y47G6A.26 ZK550.6 nhr-16 K10G4.3 ltah-1.2 F57E7.2 fbxb-102 C35C5.10 sre-28 C50F7.3 nspb-10 ZK112.5 srh-18 C26C6.10 lgc-37 igdb-2 dnj-1 Y71G12B.38 math-22 droe-8 T26H5.8 gpap-1 AC8.12 sem-2
tfbm-1 F11F1.1 rpap-3 hmg-12 glc-1 F46A9.1 ZC373.5 clec-151 B0457.2 sop-3 C23H3.5 unc-78 clec-226 D1044.5 idpb-4 srz-37 nlp-26 rpb-4 D1079.1 usp-48 C17C3.6 clec-225 T04C12.9 C18D11.7 lge-1
vps-33.2 dtmk-1 F53C3.11 C18H7.7 sre-24 F26A10.2 F54F7.2 C07A9.12 eef-1G nspa-3 rpn-6.2 F30F8.10 F40G12.10 sre-44 ptr-24 F14D7.2 sri-74 agef-1 T10G3.4 npr-30 ZK1320.7 Y43F8C.15 ncx-8 arle-14 daf-38
ZK688.7 egl-4 rps-4 prp-39 E04F6.8 hsp-70 dhs-28 cri-3 cam-1 madd-3 R02E4.1 C18D11.6 F22B8.3 str-141 ZK353.10 pgp-7 nhr-286 Y70C5B.1 gtnt-58 K03H9.3 gtnt-28 kola-1 gmeb-3 F53F1.6 inx-2
lgc-6 sars-1 egl-30 K06A9.3 Y37F4.5 B0564.6 C09D4.2 ttc-39B ZC262.4 Y60A3A.23 F29B9.1 T22F3.2 F23H11.4 cpg-9 Y105C5B.3 srf-2 T10F2.5 srd-61 T27A8.7 F15D3.4 srd-75 Y37E11AM.2 ZK1248.20 srx-114 M117.1
R07E5.15 F56D5.3 ppm-1.G F58F6.3 Y82E9BR.8 trpl-3 F28C6.10 daf-2 dmd-6 fbxa-80 obr-3 erfa-1 Y119C1B.11 pals-3 wago-4 ttr-49 C13F10.6 ndub-11 nspa-6 mbtr-1 math-7 ndg-4 F32H2.10 syp-4 epg-4
nhr-195 krr-1 Y71G12B.7 B0495.5 ZK512.2 F41F3.3 F56A8.4 str-16 F48C1.9 lurp-3 F10E7.3 irld-55 C15B12.1 T05C12.1 F55A4.3 metl-13 unc-36 ZC247.1 srx-64 kel-3 F19C6.2 hex-2 M04B2.4 twk-10 C52E4.7
Y58A7A.4 C55H1.1 eak-4 dhc-4 C05B5.4 F27D9.12 gpa-3 swsn-2.2 mce-1 F20A1.2 sdc-2 ZC190.6 T08G2.2 srh-76 C25E10.12 K08H2.5 lpl-1 F58G1.8 F28A10.10 nfx-1 C10C6.3 ZC449.5 C18D4.6 M162.15 C16C10.8
C48B6.2 rps-26 F45E4.18 htas-1 CD4.5 ent-2 fbxa-50 hex-4 cyp-32A1 F18A11.2 col-65 nxt-1 nssp-48 slc-25A32 Y56A3A.33 Y48A6C.6 col-49 ser-3 nep-25 snx-1 mip-1 C37C3.10 H01G02.4 jac-1 T11G6.4
D1054.3 F46E10.2 twk-36 C02B10.6 srb-1 pod-1 nlp-30 ncbp-2 C30G4.5 mksr-2 Y48G10A.2 F19B2.5 scav-4 col-153 R11G1.1 B0222.10 ama-1 C24D10.5 R05H5.4 T10E9.5 sri-63 nssp-81 gst-8 F02C9.1 K08D10.14
unc-49 C26B9.3 tpk-1 C24H11.5 cil-7 gid-7 rocf-1 C18A3.7 ztf-23 Y57G11C.23 pro-1 nfya-1 adh-5 coa-4 R03D7.15 dod-18 T22A3.6 F46B6.10 srt-36 K02F6.6 F35H10.6 C08E3.15 ZK154.4 C31E10.4 K10D11.6
srh-32 rfl-1 abhd-3.1 imph-1 rsd-3 Y55F3BR.10 fipr-17 F55C9.14 fbxc-58 F25E5.8 Y106G6E.4 tlp-1 Y51A2D.13 nspd-6 srw-19 str-262 sin-3 nssp-44 T07H3.10 Y51H7C.15 sri-77 unc-41 rbm-3.2 F23D12.1 klu-2
gpx-5 ifd-2 fbxa-44 faah-3 grl-27 htp-2 dmsr-15 fre-1 dbt-1 C34B2.9 C50B6.3 nbet-1 Y39A1A.22 T08B2.11 K08A2.2 B0403.6 ugt-54 nhr-207 C15C7.6 Y17D7C.6 F46A8.5 gskl-1 srh-268 odd-2 ZK1320.2
pro-3 srxa-9 cpx-2 W01D2.3 ZK1193.3 dbr-1 srsx-6 gvd-1 srd-36 R08F11.1 srh-87 nspb-7 scl-24 ant-1.2 Y47D7A.13 evl-18 Y57G11C.33 prp-8 mnat-1 let-504 cpsf-3 C05E4.12 F35E8.7 C17E4.20 F53G12.4
nmy-3 fbxa-42 Y26G10.6 AC8.4 srw-143 irk-1 dct-8 set-26 gpa-4 skr-16 R09H10.1 Y54G9A.7 C25A1.15 F56C11.5 T14E8.2 W04B5.1 gpa-8 F58G6.7 F44G4.3 ZK945.8 fbxb-42 C02F5.3 F18A1.1 cct-6 Y113G7B.27
Y65B4BL.1 C14B9.10 srlf-10 gale-1 srab-2 21ur-181 AH9.6 K06H6.5 nssp-15 nas-8 dxbp-1 sre-22 lin-42 Y32B12A.5 nssp-47 F53F10.1 fbxa-197 H02F09.3 F59B2.9 sru-30 pdzd-8 Y54F10BM.12 bca-2 cebp-1 dpy-6
C17G10.1 T22B2.5 rpl-38 pfd-1 ace-1 M70.1 B0218.7 W08E12.9 spe-43 H39E23.2 F46C8.8 piit-1 jmjd-3.3 chts-1 F46B3.7 Y45F10C.1 spin-3 acox-1.6 ceh-36 pas-2 F42F12.4 adt-2 ttbk-8.2 F48E8.2 F41C3.11
Y56A3A.16 srz-62 F07A11.4 str-3 ced-12 D1046.4 atg-16.1 grwd-1 T24D8.6 ain-1 F59E12.6 F10A3.12 cdc-42 srxa-8 R10E11.9 Y37A1A.3 T21E8.5 str-7 qdpr-1 T11B7.5 htp-1 srh-244 ska-1 ubc-9 AC3.5
T26E3.7 sec-62 Y73C8B.3 pifk-1A F33E2.10 F39F10.3 ech-5 F42A6.2 dop-3 clec-88 str-209 strt-10 T13A10.2 C01G10.10 C45G9.6 K10H10.5 nhx-9 acs-25 T23B3.6 srbc-61 D1054.1 pgs-1 R07E3.4 tars-1 gtnt-2
F46C5.7 sru-36 cul-3 cest-35.1 adr-2 cyp-33E2 atf-7 F23A7.4 C06A6.4 Y38F2AR.6 cyp-33D3 ckb-2 Y61A9LA.3 Y113G7A.14 sre-51 gck-1 C10E2.1 Y73B3A.18 srh-70 scl-25 rgs-4 C46H11.3 cpf-2 ddl-2 cyp-44A1
fil-2 F22B8.7 col-161 ins-14 C16D6.3 srab-6 Y37D8A.2 Y38C9B.3 sptl-3 chil-17 Y71A12B.25 nucl-1 nssp-39 pold-1 pgl-2 F11G11.5 C37E2.3 madf-6 C09E7.5 F15B9.8 nhr-254 prx-1 csp-3 F32B4.5 srw-99
dmsr-12 F49H6.15 clec-158 dex-1 clpr-4 meg-2 chil-16 sru-4 ins-39 str-44 F45G2.7 cyp-35C1 best-10 F31F7.1 Y106G6H.1 ten-1 T24G10.2 tag-267 mans-2 Y51A2D.8 mrps-18A acd-4 C33B4.5 mcat-1 M05D6.2
C03C10.5 F53H4.4 F12F6.1 npr-37 clec-241 gly-21 tsp-12 ZK228.4 F33A8.7 nlp-88 rfgp-1 C31B8.1 srx-4 Y50D7A.13 alh-7 fbxb-26 W04B5.2 frpr-16 csn-1 R05G9.3 lin-40 T07F12.4 W02D7.5 F15D4.5 Y62H9A.8
ipla-5 str-260 M176.10 fbxb-65 vang-1 spp-9 gtnt-20 nlp-82 Y73B3A.1 C24G6.8 str-10 W05E10.5 mab-7 nas-29 T25G12.11 ceh-44 Y39E4B.11 col-74 W05B10.4 vps-35 srt-44 Y46G5A.39 prx-14 ztf-13 sre-1
C39B10.7 cdgs-1 unc-9 fbxa-196 B0303.4 C53D6.11 ceh-86 sri-26 F11D11.6 srt-53 C45B2.2 H10D18.1 ehbp-1 K05F1.6 zipt-3 dbd-9 T26H5.10 Y57G11C.43 ess-2 E04F6.15 Y60A3A.8 T03F6.4 uba-1 ZC132.2 hot-2
col-152 T16G12.6 nspb-8 skpo-2 F20B6.1 abu-6 bus-10 F07H5.10 ador-1 C07H6.9 syx-17 R11G11.3 gcs-1 ssp-36 Y73B6BL.12 end-3 dnc-6 rpb-5 clec-147 H20J04.7 Y82E9BL.18 C02B8.3 clec-64 dscc-1 Y73F8A.36
Y70C5A.3 R05A10.2 fipr-21 str-108 reps-1 R04B3.2 srh-269 gba-3 T04F8.3 Y9C9A.16 ahsa-1 fbxa-26 F26D11.1 fbxa-184 tag-18 ZC434.8 srz-53 sfxn-2 Y69A2AR.18 nssp-53 ZK863.8 syx-3 ipgm-1 C50H2.13 bath-38
Y46E12BL.2 F01G4.4 K02E7.1 sra-8 W02D9.9 Y38F2AL.6 C12D8.9 F23H11.2 T10B9.14 F36H5.9 Y4C6B.7 F58A3.4 F41D3.8 T07A9.15 mog-5 paxt-1 sox-3 srz-10 cng-3 rpn-2 F25B3.2 txdc-12.2 Y54E10BR.2 srab-11 D2021.4
ttr-5 nhr-179 flp-12 pqe-1 aqp-5 C08F8.9 F22F7.7 cmtr-2 T03F6.6 F17E9.4 ZK688.1 Y54G2A.12 bus-19 col-138 T24C12.1 ZK688.11 ZK816.1 snb-7 tin-44 spe-42 H39E20.1 ztf-27 srd-70 srj-22 nas-19
srw-8 ndua-8 T16H12.3 twk-13 brap-2 Y58A7A.5 C17E4.10 gst-37 vab-8 Y51F10.7 C34B2.11 fask-1 K03D3.5 F10G2.1 clec-70 tcl-2 T21B4.15 F34H10.1 hpo-31 B0035.21 pccb-1 C39B10.5 srh-49 Y49E10.27 fbxa-126
F30A10.13 R02E12.5 tnt-4 C35A11.2 apc-1 F40G9.18 zgpa-1 F56H1.10 F45D3.1 C16A11.10 spg-7 sgt-1 srw-34 sqd-1 H43I07.1 F23F12.13 pigm-1 Y32G9B.1 Y102A11A.3 fbxa-164 ZK858.6 lido-4 picd-1 hprt-1 F55B11.4
H05L14.2 imb-1 patr-1 pqn-52 gcy-3 B0464.9 gstk-1 gly-13 madf-9 M03B6.4 pssy-2 bub-1 rlbp-1 epg-2 D1007.15 F59B10.3 CC8.2 F14B6.2 grsp-4 E02H4.6 pxmp-4 rme-6 srg-24 K10H10.9 cpg-22
abcx-1 fbxa-136 F26F4.5 ZK524.4 lrk-1 F36D1.10 W04G3.13 ulp-5 lpr-6 srw-38 C35E7.11 Y22D7AR.14 gap-2 tsen-2 mrps-16 dsh-1 clec-258 dhs-16 srx-48 sdz-30 orai-1 dyc-1 clh-1 F44D12.6 lgmn-1
npp-9 ins-1 clp-10 sru-17 tsp-17 srh-99 ZK856.18 comt-5 ZK1290.15 Y79H2A.2 Y75B8A.6 fip-1 lsm-6 str-114 col-130 suox-1 F56D6.13 oct-2 tkr-1 tmbi-4 gcy-17 smap-1 C28D4.5 F41G3.6 bbs-5
let-391 dep-1 B0205.4 madf-11 F07C6.4 Y75B8A.8 npr-9 C25D7.10 gon-1 fbxb-112 oac-15 pot-1 F08C6.5 fbxl-4 piki-1 ugt-19 H31B20.1 sre-23 rmd-5 nas-39 C04A2.15 B0303.16 Y45F10B.15 F11D5.5 brc-2
perm-1 F38H4.3 ufbp-1 fbxa-57 idhg-1 T06G6.5 rpia-1 rme-1 Y44A6D.7 F25E2.3 ZK994.6 F55A11.1 W09G3.7 asd-1 arrd-7 K11E4.6 scav-5 cdc-25.1 C06H5.6 T24C4.2 sel-13 srbc-25 ttr-48 str-129 Y47H9A.1
nssp-70 cogc-8 flp-24 F23D12.11 dbd-5 cid-1 nog-1 efn-2 F54C8.7 hyl-2 epg-3 K09G1.3 F55A11.6 dct-17 sms-5 F54H12.7 srw-51 C30H6.9 col-8 cdap-2 dbd-12 K08B4.7 sec-22 zip-8 gtnt-4
fbxb-16 tufm-2 epg-7 msp-63 mre-11 gur-3 sru-35 spig-18 daf-42 cnp-3 C04B4.1 gbb-2 W04G3.5 kel-8 appg-2 F53E4.2 clec-140 oac-43 pef-1 ceh-28 Y46G5A.20 nlf-1 K01A6.5 T13H5.1 pole-3
C33H5.1 F25B5.6 pgp-2 C08B6.8 mod-5 Y73E7A.3 pam-1 dut-1 F55G11.6 Y116A8A.4 T23B7.2 R10D12.7 tag-96 C53B4.3 kvs-1 F54B11.11 mocs-1 F11A10.5 pqn-89 rnf-121 R03H10.4 F41B4.1 C13C4.7 lgc-8 ces-1
pinn-1 moc-1 unc-105 fbxa-48 C09E7.8 daf-12 prkl-1 slfl-3 fbxo-11.2 K10H10.6 egl-5 noah-1 sra-34 F27D9.4 ugt-25 oac-3 rae-1 F58G6.3 clec-40 Y105E8B.6 F22H10.5 Y38H6C.24 gpa-1 Y82E9BR.19 C14A11.2
K02F6.1 T20F7.1 obr-2 AC7.3 lido-11 nhr-241 C49A9.10 F58B4.7 hadb-1 let-418 npp-10 F11G11.13 C16C10.13 damt-1 camt-1 srw-48 K07A1.13 clec-7 F54D12.2 ech-4 M02F4.1 pals-33 C46A5.1 C32D5.7 nhr-255
C15H9.4 del-3 spe-29 F13C5.1 msp-55 dpm-3 nep-18 T02B11.9 slfl-5 K12H6.7 C04F12.7 C16D9.6 C40H1.7 F10E9.3 vwa-8 fbxa-35 srx-46 ttr-27 str-15 col-87 str-252 irld-56 dhs-25 F36H1.3 dpy-10
sod-2 Y48A5A.3 cct-8 Y71F9B.6 nhr-238 F58D5.3 R10E8.6 T28A11.2 twk-8 cutl-20 zmp-5 dna-2 M05D6.3 F13A2.5 rpn-9 C04E12.10 Y17D7B.2 T25B9.2 C54E4.5 set-5 str-263 R193.2 F09B12.7 memi-1 K07E8.1
K10C2.6 lipt-1 fbxa-101 glct-2 str-228 F53F4.16 ZK896.5 suf-1 C24A3.4 gly-10 gsp-1 F07C4.6 pap-2 pals-31 nxf-1 D1069.3 Y69A2AR.28 lido-6 med-2 F35E12.6 srz-82 rsp-8 hacd-1 coel-1 ceh-92
K10C2.2 Y53G8B.2 gld-4 cest-2.2 col-164 dlst-1 txl-1 Y54G2A.73 K10G4.16 AH6.3 leo-1 Y54G2A.19 F23H11.7 srh-214 sar-1 ccep-97 W06B4.1 F31E8.5 cpb-1 C03B1.2 sec-3 F11A5.13 vps-11 T20F5.6 endu-2
C53D6.8 mec-4 gclm-1 nssp-51 dnj-23 acy-3 C54D10.13 dop-2 suro-1 R03C1.1 F36G3.2 msrp-4 sftb-1 zfh-2 hum-7 phat-1 nhr-275 Y71H2AM.11 Y49E10.25 cct-2 ZK616.61 nas-25 C03B1.7 arp-1 nlp-47
sri-32 Y47D9A.1 C50E3.13 npr-11 cpna-3 srw-58 F49F1.14 cyp-33E3 fhod-1 snf-2 prx-10 scl-26 R10E8.5 pals-9 W06H8.4 C17G1.14 T19H12.12 ZC317.2 irld-58 srw-134 ddo-3 glb-22 mrpl-19 amdh-1 dylt-2
spd-5 srd-51 nekl-4 fbxa-106 B0261.9 F29D10.1 C39B5.14 ZK563.7 srm-4 F28G4.2 str-4 clec-125 srh-203 str-151 Y54E5A.5 F09E10.6 CC8.1 K02E10.5 frm-5.1 clec-50 mspn-1 asp-6 srw-62 tmem-231 algn-7
fars-3 srh-229 nhr-203 srd-16 F40G12.2 Y47G6A.13 srh-15 lys-2 ZC262.2 Y116A8A.2 sec-15 srsx-30 Y48E1B.3 K07F5.17 Y51A2B.8 rsr-2 cye-1 F16B4.5 fbxc-36 B0238.13 Y40H7A.4 ccch-1 cox-10 kin-23 tyr-3
C23H5.11 F26F2.2 elt-6 fdx-2 M01F1.9 ept-1 cav-2 srz-42 T23G11.1 B0228.8 nhr-148 cope-1 B0511.12 F59B10.2 srh-179 snf-7 Y57A10A.4 ehs-1 col-34 meg-4 clec-184 nas-10 syg-1 spr-1 cfp-1
tmem-24 rbm-25 let-363 C25D7.5 acl-13 F42G2.7 C30A5.10 slc-46A Y53F4B.39 mrpl-1 C13A2.12 srh-277 R09H3.2 W09G12.6 trm-61A F55G11.2 vps-26 nfki-1 C54C8.4 F21C10.11 rps-3 Y54G2A.72 F52E1.5 F14F9.3 srh-166
nhr-141 T04D3.1 srbc-78 F43C11.10 cyp-35B2 har-1 fubl-2 taf-9 F57G4.1 C06C3.9 M01G12.7 T14G8.3 tra-4 pign-1 rps-9 F23D12.7 clec-257 K07F5.12 fipr-14 srd-26 str-109 Y48G9A.6 F40G9.8 srsx-32 sod-5
srd-12 C15B12.2 npr-3 snrp-40.2 ints-3 mvb-12 qars-1 txt-11 strl-1 K04F10.3 K01A6.8 sre-39 gfat-1 npr-35 R144.12 K04G11.1 taf-11.2 W01A8.2 chpf-1 F35G12.5 gtnt-37 glt-4 T28C12.6 gpx-3 sox-2
col-68 Y54G2A.10 T05F1.7 sdz-10 lite-1 rskn-2 K02D3.1 ttm-5 nmtn-1 tol-1 C16D9.8 T12A7.9 H21P03.10 T13C5.7 ceh-22 tag-321 F25B4.8 kcnl-1 gei-14 T22C8.3 nssp-43 mlk-1 F40E3.3 F40G9.5 nhr-121
C50D2.2 Y79H2A.3 utp-14 hrde-1 pdpr-1 pcyt-1 F10D11.5 F19C7.2 ZK1128.3 math-33 acr-19 R08A2.5 Y51H4A.22 tmem-208 AC3.12 fbxa-113 ocr-1 sdz-6 W03F8.6 cdk-5 C01F1.6 Y71G12A.4 fbxa-28 cyp-33E1 sluh-7
21ur-13728 hsp-60 C52E4.12 ZK1251.3 cosa-1 lntl-1 ZK1307.4 F10C1.1 C28D4.4 F20B6.7 efl-2 T05A7.3 ZK669.3 nspb-3 lect-2 sbp-1 grh-1 clec-162 M01D7.1 C53B7.6 F55C5.10 F19B10.13 B0205.10 R06F6.12 snpc-1.1
Y51H4A.6 cox-14 C32E8.1 F58E1.13 K12H4.5 grd-11 rrp-8 F27C1.2 gpaa-1 cyn-15 nhr-115 degl-2 mltn-8 R12E2.15 R10F2.4 F49D11.6 F55G1.15 R160.2 cap-1 zip-4 arrd-8 rnp-1 F49F1.9 cpar-1 msh-6
dld-1 C32E12.4 mek-2 Y42G9A.3 str-174 T20D4.15 rpl-27A nhr-42 mth-2 far-4 abu-9 K07C11.8 dph-2 mrp-6 C10C6.7 nhr-291 Y73C8C.4 unc-58 K09C8.2 pdl-1 fbxa-151 arrd-4 ptp-1 vtip-1 clec-231
Y61A9LA.10 C51E3.6 F10D11.6 F19G12.1 Y43F8A.2 ugt-12 C46E10.1 fdr-1 F21C10.4 atp-5 srh-44 F10E7.1 F22F1.3 ced-4 F35C11.2 Y51B9A.8 irld-13 ZC487.2 memb-2 C25A8.1 Y95B8A.6 ets-5 stdh-1 F59B2.15 F49C12.4
F27C1.11 vti-1 srw-88 npp-19 T02D1.4 Y73E7A.5 Y82E9BR.1 Y10G11A.1 tag-266 K09C4.4 mcm-3 Y57A10A.7 afmd-1 ccdc-149 T23B5.4 act-3 F32B6.4 vps-72 srbc-44 gpi-1 F35E8.13 srt-6 Y47G6A.18 W05B10.3 R08A2.9
oig-2 Y59H11AM.1 eor-2 C33D9.3 linc-1 eif-3.K F54A3.5 mrps-34 rpy-1 grl-19 vps-41 srh-88 aldo-2 C46H11.6 str-2 Y55F3C.4 sorb-1 math-10 Y48E1C.4 zmp-6 F49D11.10 K01A6.4 C45H4.13 Y110A7A.15 dnj-9
C34H4.2 eif-2A uad-2 C46F2.1 srh-60 Y47H9C.1 dars-1 F12E12.6 cky-1 F19C7.8 rgr-1 xpg-1 suco-1 C40A11.8 ZK856.7 nipa-1 nhr-145 C41D7.1 R07E5.7 F28G4.4 lmd-1 Y97E10AR.2 flp-16 nhr-222 ogr-2
enpl-1 F56D3.1 C29F9.5 Y55H10A.2 nas-23 mrps-5 Y38E10A.24 F36A2.9 elt-2 chdp-1 math-18 fbxa-166 tsfm-1 F22B5.6 T14F9.2 21ur-12508 srd-38 trxr-2 M02E1.1 rpl-23A.1 dpy-5 sdc-3 dao-3 C39F7.1 emc-3
F44E7.5 F55H2.7 F10D7.3 F47C12.12 msp-57 C06E7.88 srh-298 Y81G3A.6 nep-14 spe-12 F40G9.12 srh-132 com-1 F53B3.5 rgs-3 F41C3.7 F23F1.4 Y102E9.3 F15G9.6 F31F6.3 R102.11 mrpl-40 dec-7 W01C8.1 F14H12.8
str-6 F23D12.4 tmem-145 W09C2.8 snf-10 B0244.7 C26E1.2 Y47G7B.2 str-211 pkn-1 C33F10.12 T01C8.3 dpf-3 pho-13 lpr-5 melo-3 cpt-5 ift-139 ZK662.2 osta-2 let-268 K12H6.6 T21D12.12 F15A4.2 H03G16.5
ops-1 simr-1 R10H10.3 snf-6 Y57G7A.1 K09C6.2 ccz-1 F41E7.9 nlp-101 sdz-12 Y11D7A.5 irg-2 helq-1 F37C12.14 pnc-1 lips-14 F52E1.14 dre-1 K09B3.1 C16D2.1 math-48 F44A2.7 str-12 srsx-14 F15H9.1
plp-2 str-18 gba-4 K12B6.6 C36F7.5 lgc-32 F15G9.3 ugt-43 ceh-99 nhr-185 tbck-1 clec-208 nas-16 hpo-19 ZK105.11 odr-1 mlc-3 znf-598 sups-1 nspb-4 C06E7.2 scl-19 T12F5.2 vab-3 tba-5
Y43C5B.3 F36F2.1 F57B1.1 gfat-2 F23D12.3 try-3 Y51B9A.14 srh-184 mrps-14 nifk-1 eif-3.G Y39B6A.43 F14E5.2 tag-293 dcar-1 unc-82 igcm-2 srh-1 ZC196.5 srz-95 nlp-43 pha-1 ctnb-1 F27E5.9 Y71A12B.10
F28B4.4 C32E12.1 W07B8.4 col-53 cest-5.2 C24H12.12 K09C4.2 K10H10.13 K03B4.6 hmg-11 spp-1 B0205.12 K11H3.5 Y57G11C.1130 F17C11.4 abhd-3.2 sre-41 W05H9.4 F32G8.3 uri-1 znf-706 syx-5 srd-40 his-43 klp-3
lipl-3 F28D9.4 ceh-83 ZC247.2 best-21 nhr-248 W10C8.3 egg-1 F43C9.2 K08F8.7 F42A10.9 hlh-31 R07B1.13 F55A4.4 nhr-55 K09C8.7 lotr-1 Y47A7.2 F17B5.10 srh-145 exos-3 R148.4 H12D21.2 nhr-81 sra-39
T20F7.3 srt-55 ipmk-1 C06E7.4 ilys-2 cyb-1 bre-4 clec-175 gly-1 F36H5.10 F22E5.12 lipl-2 tba-6 Y87G2A.18 pcmd-1 egl-17 idpp-6 F56D6.9 ceh-40 str-160 F30H5.3 R02D5.8 Y116A8C.33 mboa-3 srh-185
T04A11.2 K08D10.11 lev-10 Y105C5B.8 ZK1098.12 srt-18 srsx-39 F36D3.8 gcc-1 nlp-36 nas-21 lurp-2 popl-7 ges-1 scpl-1 parg-2 math-8 nep-16 akap-1 cyp-13A7 C14C11.7 grd-14 srv-19 nhr-49 W04A4.6
Y38C1AA.7 C39B5.5 C36B1.14 pigo-1 spe-15 T28C6.3 Y11D7A.3 C03B1.1 F32D8.2 F26F2.8 W02B12.16 R10D12.10 irld-32 H41C03.1 ccpp-1 Y73B6BL.23 lron-14 H04D03.6 R05G9.1 gtnt-1 B0334.20 gtnt-25 mrps-18B nhr-39 T16G1.13
thn-5 emb-9 srg-10 T26E4.3 srsx-27 cdf-1 F36H5.13 hpo-8 adah-1 F55B12.10 T28A8.6 Y73F8A.15 gfl-1 nepr-1 oac-6 irld-6 K09E2.1 pek-1 skr-5 fbxc-7 depd-5 dylt-1 clec-185 F16H6.10 Y57G11C.1143
hrg-5 R09E10.6 mtm-3 spi-1 puf-9 swsn-7 col-95 W02H3.1 idpc-3 F52E4.5 hsp-25 zip-10 fipp-1 ned-8 plc-3 nfm-1 F02H6.71 srx-24 npax-2 Y62H9A.12 inx-20 fbxa-19 D1053.3 gta-1 che-13
npr-14 ark-1 soc-3 atl-1 Y45F10B.59 ZK105.5 mxt-1 wwp-1 W07G4.1 ubq-1 tbx-41 rac-2 srw-127 Y94A7B.11 EEED8.2 C45H4.18 rnf-126 str-90 slc-36.1 C09E7.6 ZC239.4 F08G12.11 F26F4.8 ulp-3 akt-2
pgk-1 efhd-1 alh-12 sra-38 W09C5.12 efhc-1 cka-1 Y69H2.7 srg-25 lfe-2 srh-97 srh-127 nas-6 C15H9.2 pghm-1 Y105C5A.1274 F54D1.6 K10C9.9 ZK154.6 D1086.1 acs-5 C46A5.6 F46F5.8 F02E11.4 nhr-6
arx-1 cul-6 F28H7.2 Y49F6B.2 T19B10.12 ser-7 Y37F4.3 rrf-1 W07E6.5 Y37E3.17 sru-11 math-25 cyn-7 srt-8 gldi-1 srv-26 srh-290 gtf-2H3 R02F11.1 gldi-8 sup-26 F02C9.2 C44C11.6 lin-32 dcp-66
W03G9.5 acly-2 fat-1 ttll-9 C27C7.7 zipt-2.2 F21C10.6 Y54G2A.57 acp-2 nlp-32 C18H7.5 gstk-2 clec-27 nhr-144 cle-1 ntfc-1 ora-1 alfa-1 R13D11.4 T05C1.3 C50D2.10 str-256 mei-1 C34H4.1 srx-53
lact-3 C15H11.10 atf-4 ptr-14 chil-2 dnbp-1 fbxc-16 F21C10.10 srh-284 cyc-1 sel-1 tyr-1 Y67D2.5 F18G5.1 C13B4.1 F32G8.2 Y69A2AR.23 amn-1 F21H7.5 inx-19 F07E5.12 phat-7 fbxa-89 srg-55 Y37F4.2
T25B9.3 Y65B4BL.3 maf-1 F49C12.1 teg-1 M57.2 gmeb-1 srt-28 clec-153 srr-9 C27F2.9 T05A7.1 T24C2.5 gck-3 tag-276 mrpl-9 prp-17 F21C10.9 oac-20 C29A12.6 gfm-1 M01F1.8 EEED8.4 rps-23 idpc-1
rig-5 fbxa-84 sru-33 osm-1 lin-22 hint-1 D2045.5 glr-4 ZK262.4 aakg-3 madf-2 F46C5.2 perm-5 Y27F2A.8 str-68 srt-20 R05A10.1 F18E9.4 acs-17 sec-31 K07A1.3 F10E9.1 baf-1 djr-1.1 pus-1
ima-3 srz-19 sdz-20 F53H8.3 Y37E3.19 glb-27 clec-71 rnp-2 col-105 M106.2 yars-1 faah-2 rps-14 Y48G1C.11 acr-24 srx-135 F53F8.3 sir-2.2 ZK757.2 rml-3 lgc-21 ttc-17 C17G10.7 pph-7 lmtr-5
F17E9.5 M02B1.4 ZK1240.1 sulp-1 hnd-1 F35E8.6 acr-16 F14H12.2 R13H4.6 egl-2 Y57G11C.38 fbxc-23 T02G5.11 M03A8.3 srt-45 Y71F9AL.7 fkh-3 K11D12.12 F38E1.3 ceh-91 F08D12.3 fbxa-135 C03F11.4 T15B7.1 sri-65
droe-4 F10D11.3 znfx-1 glt-7 lbp-9 M03F4.6 exl-1 srt-43 Y59E9AR.7 Y69A2AR.19 C25F9.8 F56C11.3 rabr-2 ZK829.9 phf-14 ZK632.2 K07H8.8 jun-1 F43C11.7 Y38H6C.13 C17H12.12 F53B7.4 F19B10.4 F16G10.14 rars-1
dmsr-2 gnrr-5 C17H1.2 F41G3.20 lron-13 ndc-80 hrpu-1 Y6B3B.3 ZK632.12 srj-38 K01B6.3 W04G3.10 mdt-30 tag-65 smrd-1 T28F3.5 mop-25.3 ncs-5 C18H2.3 laf-1 fbxb-6 gtl-1 copb-1 nhr-269 W10C6.2
skr-17 clec-174 srj-9 amx-2 spt-4 mnm-2 nars-2 acp-6 D2007.3 sri-54 K11D12.8 linc-29 R05A10.3 T03G6.1 col-46 F59A6.12 sos-1 F10D2.10 srw-140 Y62E10A.6 C07F11.2 C38D9.2 del-6 F11F1.8 srx-12
lact-1 Y47D3A.1 snr-1 ugt-26 Y39B6A.30 R53.8 W01C9.1 cyp-14A1 aakg-4 pals-5 lagr-1 pas-5 C30G12.4 cng-1 T19C9.8 nhr-220 F37A8.1 swsn-9 glb-34 mca-3 crn-7 C13A2.7 zyg-1 gtf-2F1 lron-5
T04D3.8 Y50D4A.1 spe-10 B0432.8 C10A4.1 phat-4 F36H5.12 hasp-2 ztf-14 prp-21 pstk-1 F32B5.2 T13F3.8 srh-40 R01H10.4 oac-8 F17C11.13 gld-3 Y37D8A.8 H06H21.8 F55G1.1 srw-42 K07C11.10 Y49F6B.14 srg-57
fbxa-218 fbxa-134 srb-3 K08H2.4 H09F14.1 nspd-8 tsp-2 T07D4.5 nlp-52 Y49E10.18 F41D3.6 K12C11.3 nspb-6 col-43 F38A1.6 T13G4.4 ZK105.8 del-2 T03E6.9 F57B9.1 K02E10.6 T01D1.3 ceh-14 daf-31 ZK1037.6
K04C2.3 twk-14 B0025.5 nlp-25 F02H6.7 Y110A2AL.9 gly-19 F52E1.3 sel-10 F23G4.1 C12D5.9 F25E5.5 Y20C6A.4 K09E2.3 F43C11.4 F01G12.18 nhr-175 R160.4 F46H5.2 cup-5 acbp-1 srlf-3 F57B9.3 F57B1.8 R07B1.11
F54D5.4 nsun-4 try-7 srh-209 unc-73 C44E4.5 oac-25 dpy-19 daf-11 T09E11.6 srh-274 pot-3 cyn-12 sri-17 C43H6.6 lec-10 wdr-46 bcc-1 Y105C5A.1269 Y64H9A.2 eif-1.A mrps-18C cox-7C aat-6 T04D1.2
F27D9.7 F10G7.9 C39B10.4 efr-3 nhr-96 eri-9 Y42A5A.1 T05F1.13 atn-1 Y71H2B.8 cepr-104.1 osta-1 Y67A10A.7 eif-2Bepsilon T26H5.11 Y37H2A.14 hrpa-1 F49C5.3 ttc-1 basl-1 rtel-1 F10E9.10 C53D6.5 F16B4.6 Y48G8AR.2
C56C10.11 B0207.2 nlp-69 gbh-2 B0403.5 str-84 ptp-5.1 T28A8.8 wdr-4 C49C3.15 fbxc-1 Y94H6A.3 elo-2 W04A8.6 cnc-3 grld-1 F28C10.3 tbx-43 hrg-1 srd-44 nhr-256 str-60 Y51B9A.7 zim-2 srw-71
F35C11.3 cyn-9 srg-46 flor-1 Y59E9AR.10 F14H12.17 F15H10.10 aagr-2 ppw-2 hst-1 col-37 C48E7.7 sru-48 tomm-7 fbxa-114 tig-2 T26H8.4 srh-39 hsd-2 srbc-32 col-17 R07H5.9 glp-4 Y38H6A.3 ace-2
F23F12.12 Y43F8B.23 C39D10.5 pals-23 Y46G5A.7 alg-3 T20D4.19 Y51A2D.21 Y19D10A.5 cnc-9 C31G12.1 srx-34 Y45G5AM.5 gadr-2 sru-39 F10G8.2 H10D12.2 cyp-33C1 F36H9.2 mltn-4 dbd-3 Y49F6B.8 T02G6.4 F01D5.10 unc-120
C29F9.6 shl-1 prx-13 F14B6.3 vab-15 T22F3.7 T19B4.5 T28A11.16 unc-84 abts-1 cest-24 C36C5.12 clec-219 hgrs-1 tgt-1 ceh-19 C55A6.3 nhr-72 F11G11.14 C16C8.22 pdi-3 srj-53 B0285.6 clec-205 lbp-4
ins-9 frpr-6 K05F6.4 C34B7.1 gcl-1 D1046.2 T28H10.1 uaf-1 lsy-12 ufd-3 haao-1 faah-1 Y37E11B.2 R102.3 nspb-5 cogc-2 F28F9.3 nlp-53 C02F4.4 nhr-38 K06H7.1 tcc-1 C14A6.3 C02F5.12 Y39B6A.42
nas-36 pigx-1 C01B4.6 Y39G10AR.16 T20B6.2 clec-103 C05B5.12 mrps-2 nac-1 B0507.8 R01E6.7 Y105E8A.21 pho-5 fbxa-95 K08C9.6 tba-1 nstp-1 ceh-60 nssp-67 K02G10.5 aip-1 F59E11.6 sre-45 set-9 acs-14
pals-14 spe-58 nlp-41 nspg-4 Y59E9AR.8 Y69A2AL.2 srh-165 rml-1 srw-97 moa-2 pck-2 B0478.3 R08A2.7 parg-1 Y40H4A.2 Y53F4B.27 Y57G11C.21 pyp-1 elo-5 F49D11.2 E01B7.2 Y6E2A.7 crn-4 F35E8.1 ugt-44
lpr-4 K03D7.8 vpr-1 tbx-32 srx-65 col-155 nhr-69 nlr-1 str-14 fip-3 spp-2 F44D12.2 nhr-35 meg-3 C07B5.2 F56C3.4 rsd-6 K10G9.2 inx-3 srx-41 K11H12.3 fard-1 srh-195 rap-1 slc-25A26
srh-71 sam-10 nhr-76 msh-5 T16G12.1 rib-1 ech-6 irld-14 kola-4 nssp-33 xnd-1 K10D11.5 R09D1.12 W06G6.12 srh-27 F43G9.21 ced-5 cox-6A C46C2.3 F08F3.6 T05B9.1 D1005.4 ugt-50 anoh-1 fbxc-5
larp-1 F15B9.11 iglr-1 F16C3.4 ZK354.2 sdz-28 rsp-1 VY35H6BL.1 H12I19.116 atx-3 nep-4 K09F5.1 T20D3.11 nhr-180 Y48G1C.13 F07B7.1 K08D8.12 ZC239.6 nspe-1 hint-3 srf-5 C06C6.9 ncs-1 T25B2.4 sqst-1
F41H10.3 C35D10.6 Y105E8A.24 C18H9.1 T25B9.12 srw-43 dbd-6 E04A4.3 C32E8.9 rom-1 ZC132.8 pkg-2 ule-1 clec-211 ugt-17 ZK353.5 T04A6.5 Y17D7C.2 R10E11.5 F36D1.8 srz-14 exos-4.2 T24C2.3 sqrd-1 C11G10.1
srg-11 C05G5.1 F56C4.2 wht-7 R07C12.1 sru-16 tmd-2 Y105C5A.17 clec-47 mog-3 C50F7.9 bcs-1 ZK783.3 col-72 acs-11 srh-31 Y51A2B.16 ttr-8 sfxn-1.2 F42H10.6 Y39H10B.3 C17C3.5 C01G5.5 C52E2.5 znf-236
ZK1290.10 ran-4 Y68A4B.3 C36E6.2 F11A10.6 unc-32 srd-55 nas-24 sbsp-1 cyp-34A1 trd-1 scl-18 rab-11.2 rplp-0 ZK813.2 srw-39 cbp-3 dhhc-13 csa-1 hpo-6 lgc-17 lin-52 cnk-1 K09H9.5 K08H10.10
C08B11.9 ensa-1 Y105C5A.1 rnr-2 alh-8 sre-46 fbxa-63 F40G9.7 C34C6.3 pqn-70 Y57G11C.41 otpl-2 btb-5 Y82E9BR.20 C27A12.4 F09G8.7 bet-1 srh-50 T26C11.9 sygl-1 tmed-1 F47E1.17 trpp-4 let-60 nhr-62
F49E12.7 ZK795.2 T10G3.2 col-19 F25H5.10 twk-37 B0244.4 ptr-22 mdt-31 T13G4.7 twk-7 ash-2 W02D3.4 F15E6.5 mxl-3 F59A3.12 C06G1.1 R102.6 C08F1.6 Y26E6A.3 acs-21 W09B7.1 fox-1 unc-83 W09G12.10
fli-1 atp-3 ttll-11 Y71H2AM.20 K12H6.2 T08D2.2 T22B2.1 fbxa-88 syp-2 F09C6.16 lgc-53 got-1.3 C50A2.7 Y20C6A.1 F53G2.2 daao-1 F41C6.3 ins-32 gst-35 Y53C12A.7 dnj-17 F42G4.5 F43G6.16 his-48 srh-213
ZK973.8 C03A7.12 F54C4.4 B0554.7 ZK945.4 sri-37 mrps-25 sptf-2 mutd-1 D1044.4 Y47C4A.1 C05E11.6 srx-76 sma-5 col-85 scd-2 Y108G3AL.2 H32C10.1 Y38C1AB.7 twk-31 str-57 tag-124 sacy-1 clec-227 pac-1
cwp-3 srx-87 K01A2.4 C02B8.1 C17D12.5 ZC239.2 kin-18 F46B3.8 F13B12.1 F21G4.5 math-15 vha-8 nhr-63 srab-22 pqn-83 C04G6.11 clc-28 R12C12.7 rpl-29 srz-100 F41E6.8 E03H4.3 dom-3 F15E6.3 srh-237
C45G9.2 C14A6.6 ucr-2.2 Y59E9AL.5 sap-49 Y39G8B.1 ZK813.1 prx-6 coa-6 F28B3.6 F09E5.12 F57F4.2 asp-3 ZC412.10 ugt-27 M03C11.6 asp-9 ost-1 C50E3.9 F46E10.18 hda-2 C28A5.6 C18A3.3 Y43F8B.20 cyp-25A6
F46F5.13 str-76 nssp-87 ZC132.9 C47B2.2 sulp-2 cla-1 ugt-46 C49C3.7 btb-8 pals-17 F18E3.13 R05D3.8 snpc-3.2 srw-144 F10G7.12 F56H1.3 lron-9 R02F2.5 lin-12 gly-12 lips-7 sut-6 Y105E8A.28 T02G6.5
frm-3 Y76G2A.2 Y46D2A.1 Y48C3A.1 F55H2.8 acs-23 che-11 F31D4.5 B0393.8 C08H9.15 str-124 F32B5.1 clec-223 F46G11.2 T21C9.11 B0432.11 Y15E3A.4 F53E10.1 K07D4.2 F54B3.1 ucr-2.1 ppfr-2 decr-1.1 F31F4.11 F41H10.9
gpa-14 K05F1.10 aakg-5 F11G11.4 F08F8.9 dac-1 rop-1 ser-6 Y102F5A.1 Y65A5A.24 jamp-1 srw-4 ced-2 fbxa-143 mab-5 T25G3.1 sra-13 Y38E10A.20 ZK546.4 mbf-1 eif-2gamma ZK688.10 Y57G11B.2 deg-3 snfc-5
K09C6.10 tsp-4 nobh-1 pdtf-1 nars-1 C37H5.14 F36H12.15 mrpl-17 C13E3.1 ugt-29 asp-2 nhr-9 ttr-43 vps-25 Y43F8B.18 K11H12.8 srw-12 F37A8.2 srj-13 C46C11.4 str-165 chil-27 byn-1 F14B6.4 acl-4
idpp-4 D2096.6 K03H1.11 rsa-2 gck-4 str-113 Y54E2A.9 C18F10.2 mec-2 ndx-3 zwl-1 ceh-54 pms-2 nphp-1 F11E6.9 tag-244 E03H12.7 ints-11 H27A22.1 K08E3.2 B0001.8 sco-1 lsl-1 hid-1 pals-10
Y73F8A.13 F55C9.5 srh-63 egl-38 mam-7 pgp-4 C44C10.10 cki-1 F23H12.3 fbxa-65 him-17 C25G4.7 ZK218.1 kcnl-2 haf-4 F22E5.13 mdt-18 ifas-2 K03B4.9 ncx-10 srg-60 rbc-2 K05D4.9 coq-2 C27A2.7
Y46H3A.4 tmc-1 rpl-10L R07B1.9 gplb-1 bus-28 dpf-6 kynu-1 lad-2 Y7A5A.13 gcn-2 C35B8.3 W08E12.5 srh-261 srw-20 C29F5.8 Y19D2B.2 atp-2 F13B12.2 perm-4 mpc-2 Y39H10A.1 nol-14 pals-37 sftd-3
ZK512.4 paf-1 ctg-2 tns-1 tbc-19 B0222.1 F49H6.17 srw-59 F15D4.4 ZK1225.5 ZC404.7 lec-5 hum-6 nccd-1 T05F1.11 K08E7.5 Y39F10C.2 srx-6 ppfr-4 faah-4 nhr-89 sre-40 clec-180 acl-8 aipr-1
R04B5.6 ugt-35 F41E6.15 srbc-60 C28F5.4 B0207.1 sas-7 dod-17 Y46D2A.2 Y59E9AR.1 scrm-1 spe-8 rbm-42 srg-66 ndub-6 pad-2 far-7 glb-30 F57F4.1 C35C5.9 ZC239.20 T11F9.22 Y26D4A.3 tmed-3 gtnt-24
str-41 T09F5.1 phaf-1 djr-1.2 Y18H1A.9 ZK1053.3 Y38F2AR.3 spv-1 srg-3 C16C8.8 C31B8.2 catp-6 Y106G6D.3 col-144 rpl-3 ada-2 F37C12.18 srz-97 T07A9.12 gogo-1 F38H4.16 F37C4.7 F10E9.11 fbxa-141 Y55B1AR.3
T20D3.6 mbug-1 mrps-9 spd-3 nep-26 ZC239.15 tbx-39 M199.134 fbxa-99 R13D11.1 aat-4 ilys-3
